GO term: negative regulation of chlorophyll biosynthetic process
Species: Arabidopsis thaliana
Database: Gene Ontology annotations
Description: Any process that stops, prevents or reduces the frequency, rate or extent of chlorophyll biosynthetic process.
Identifier: GO:1902325
Synonyms: down regulation of chlorophyll anabolism; down regulation of chlorophyll biosynthesis; down regulation of chlorophyll biosynthetic process; down regulation of chlorophyll formation; down regulation of chlorophyll synthesis; down-regulation of chlorophyll anabolism
Parent terms: is a regulation of chlorophyll biosynthetic process; is a negative regulation of tetrapyrrole biosynthetic process
Regulates: negatively regulates chlorophyll biosynthetic process
Aspect: biological process
Evidence codes: IMP mutant phenotype

Genes annotated directly (1):
- PP5.2 (protein phosphatase 5.2): acts upstream of or within, IMP PMID:23555952
